# regulation of endothelial cell proliferation

Organism: Homo sapiens
Source: miEAA, miRPathDB GO Biological process mature

microRNAs (32):
hsa-let-7c-5p, hsa-miR-106a-5p, hsa-miR-124-3p, hsa-miR-125a-5p, hsa-miR-126-3p, hsa-miR-128-3p, hsa-miR-133b, hsa-miR-135b-5p, hsa-miR-138-5p, hsa-miR-140-5p, hsa-miR-145-5p, hsa-miR-155-5p, hsa-miR-181a-5p, hsa-miR-199a-3p, hsa-miR-199a-5p, hsa-miR-200b-3p, hsa-miR-200c-3p, hsa-miR-203a-3p, hsa-miR-206, hsa-miR-21-5p, hsa-miR-218-5p, hsa-miR-22-3p, hsa-miR-223-3p, hsa-miR-23a-3p, hsa-miR-27a-3p,
hsa-miR-27b-3p, hsa-miR-296-5p, hsa-miR-29b-3p, hsa-miR-34a-5p, hsa-miR-429, hsa-miR-487b-3p, hsa-miR-582-5p
